Phenotype: unresponsive to tactile stimuli
Species: Mus musculus
Database: Mouse Genome Informatics, Mammalian Phenotype annotations of single-gene genotypes
Description: absence of reflex action normally induced by touch or pain
Identifier: MP:0001491
Synonyms: absent pain responsiveness in pin prick test; absent pain responsiveness in tail pinch test; absent tactile reflex
Parent terms: is a abnormal response to tactile stimuli

Genes whose perturbation gives this phenotype (73):
- Edem3 (ER degradation enhancer, mannosidase alpha-like 3): Edem3<tm1b(EUCOMM)Hmgu>/Edem3<+>; Edem3<tm1b(EUCOMM)Hmgu>/Edem3<tm1b(EUCOMM)Hmgu>
- Myog (myogenin): Myog<tm1Whk>/Myog<tm1Whk> PMID:8393145
- Musk (muscle, skeletal, receptor tyrosine kinase): Musk<tm1Gdy>/Musk<tm1Gdy> PMID:8653786
- Dlg2 (discs large MAGUK scaffold protein 2): Dlg2<tm1Dsb>/Dlg2<tm1Dsb> PMID:12890763
- Snap25 (synaptosomal-associated protein 25): Snap25<tm1Mcw>/Snap25<tm1Mcw> PMID:11753414
- Axin2 (axin 2): Axin2<tm1b(KOMP)Wtsi>/Axin2<tm1b(KOMP)Wtsi>; Axin2<tm1b(KOMP)Wtsi>/Axin2<+>
- Ryr1 (ryanodine receptor 1, skeletal muscle): Ryr1<tm1.1Dhm>/Ryr1<tm1.1Dhm> PMID:18003898
- Fgf3 (fibroblast growth factor 3): Fgf3<tm4b(EUCOMM)Hmgu>/Fgf3<tm4b(EUCOMM)Hmgu>; Fgf3<tm4b(EUCOMM)Hmgu>/Fgf3<+>
- Bcl7a (B cell CLL/lymphoma 7A): Bcl7a<tm1b(EUCOMM)Wtsi>/Bcl7a<+>; Bcl7a<tm1b(EUCOMM)Wtsi>/Bcl7a<tm1b(EUCOMM)Wtsi>
- Foxj3 (forkhead box J3): Foxj3<tm1b(EUCOMM)Wtsi>/Foxj3<+>; Foxj3<tm1b(EUCOMM)Wtsi>/Foxj3<tm1b(EUCOMM)Wtsi>
- Nxn (nucleoredoxin): Nxn<tm1b(EUCOMM)Wtsi>/Nxn<+>; Nxn<tm1b(EUCOMM)Wtsi>/Nxn<tm1b(EUCOMM)Wtsi>; Nxn<em1(IMPC)Bay>/Nxn<+>; 1 more
- Fam13b (family with sequence similarity 13, member B): Fam13b<tm1b(EUCOMM)Wtsi>/Fam13b<tm1b(EUCOMM)Wtsi>; Fam13b<tm1b(EUCOMM)Wtsi>/Fam13b<+>
- Patl1 (protein associated with topoisomerase II homolog 1 (yeast)): Patl1<tm1b(EUCOMM)Wtsi>/Patl1<+>; Patl1<tm1b(EUCOMM)Wtsi>/Patl1<tm1b(EUCOMM)Wtsi>
- Cacna1s (calcium channel, voltage-dependent, L type, alpha 1S subunit): Cacna1s<tm1.1(KOMP)Vlcg>/Cacna1s<tm1.1(KOMP)Vlcg>
- Acat2 (acetyl-Coenzyme A acetyltransferase 2): Acat2<tm1b(KOMP)Wtsi>/Acat2<tm1b(KOMP)Wtsi>; Acat2<tm1b(KOMP)Wtsi>/Acat2<+>
- Memo1 (mediator of cell motility 1): Memo1<tm1b(EUCOMM)Wtsi>/Memo1<tm1b(EUCOMM)Wtsi>; Memo1<tm1b(EUCOMM)Wtsi>/Memo1<+>
- Erbb3 (erb-b2 receptor tyrosine kinase 3): Erbb3<tm1Cbm>/Erbb3<tm1Cbm> PMID:9338783; Erbb3<tm2Cbm>/Erbb3<tm2Cbm> PMID:9338783
- Smarcad1 (SNF2 related chromatin remodeling ATPase with DExD box 1): Smarcad1<tm1b(EUCOMM)Hmgu>/Smarcad1<tm1b(EUCOMM)Hmgu>; Smarcad1<tm1b(EUCOMM)Hmgu>/Smarcad1<+>
- Nr1d1 (nuclear receptor subfamily 1, group D, member 1): Nr1d1<tm1.1(KOMP)Vlcg>/Nr1d1<tm1.1(KOMP)Vlcg>; Nr1d1<tm1.1(KOMP)Vlcg>/Nr1d1<+>
- Kif1b (kinesin family member 1B): Kif1b<tm1Noh>/Kif1b<tm1Noh> PMID:11389829; Kif1b<tm1b(KOMP)Wtsi>/Kif1b<tm1b(KOMP)Wtsi>
- Pptc7 (PTC7 protein phosphatase homolog): Pptc7<tm1b(EUCOMM)Hmgu>/Pptc7<tm1b(EUCOMM)Hmgu>; Pptc7<tm1b(EUCOMM)Hmgu>/Pptc7<+>
- Ap4e1 (adaptor-related protein complex AP-4, epsilon 1): Ap4e1<em1(IMPC)Bay>/Ap4e1<+>; Ap4e1<em1(IMPC)Bay>/Ap4e1<em1(IMPC)Bay>
- Ckap4 (cytoskeleton-associated protein 4): Ckap4<tm1b(EUCOMM)Hmgu>/Ckap4<tm1b(EUCOMM)Hmgu>; Ckap4<tm1b(EUCOMM)Hmgu>/Ckap4<+>
- Mapk6 (mitogen-activated protein kinase 6): Mapk6<tm1Melo>/Mapk6<tm1Melo> PMID:19805361
- Fbxl16 (F-box and leucine-rich repeat protein 16): Fbxl16<tm1b(KOMP)Wtsi>/Fbxl16<+>; Fbxl16<tm1b(KOMP)Wtsi>/Fbxl16<tm1b(KOMP)Wtsi>
- Phgdh (3-phosphoglycerate dehydrogenase): Phgdh<tm1b(KOMP)Wtsi>/Phgdh<+>
- Usf3 (upstream transcription factor family member 3): Usf3<tm2b(EUCOMM)Wtsi>/Usf3<tm2b(EUCOMM)Wtsi>; Usf3<tm2b(EUCOMM)Wtsi>/Usf3<+>
- Vps4a (vacuolar protein sorting 4A): Vps4a<tm1b(EUCOMM)Hmgu>/Vps4a<+>; Vps4a<tm1b(EUCOMM)Hmgu>/Vps4a<tm1b(EUCOMM)Hmgu>
- Bbox1 (gamma-butyrobetaine hydroxylase 1): Bbox1<tm1b(KOMP)Wtsi>/Bbox1<tm1b(KOMP)Wtsi>; Bbox1<tm1b(KOMP)Wtsi>/Bbox1<+>
- Hdac2 (histone deacetylase 2): Hdac2<em1(IMPC)Kmpc>/Hdac2<em1(IMPC)Kmpc>; Hdac2<em1(IMPC)Kmpc>/Hdac2<+>
- Ctdspl2 (CTD small phosphatase like 2): Ctdspl2<tm2b(KOMP)Wtsi>/Ctdspl2<+>
- Cox5b (cytochrome c oxidase subunit 5B): Cox5b<tm2b(EUCOMM)Hmgu>/Cox5b<+>
- Tmem17 (transmembrane protein 17): Tmem17<em1(IMPC)Kmpc>/Tmem17<+>; Tmem17<em1(IMPC)Kmpc>/Tmem17<em1(IMPC)Kmpc>
- Dbn1 (drebrin 1): Dbn1<tm1b(KOMP)Wtsi>/Dbn1<tm1b(KOMP)Wtsi>; Dbn1<tm1b(KOMP)Wtsi>/Dbn1<+>
- Ntrk1 (neurotrophic tyrosine kinase, receptor, type 1): Ntrk1<tm1Bbd>/Ntrk1<tm1Bbd> PMID:8145823
- Nbea (neurobeachin): Nbea<Gt(RRK418)Byg>/Nbea<Gt(RRK418)Byg> PMID:19723784; Nbea<Tg(GH1)240BNec>/Nbea<Tg(GH1)240BNec> PMID:15071111
- Stac3 (SH3 and cysteine rich domain 3): Stac3<tm1a(KOMP)Wtsi>/Stac3<tm1a(KOMP)Wtsi> PMID:23626854
- Map1b (microtubule-associated protein 1B): Map1b<Gt(IRESBetageo)2Pgr>/Map1b<Gt(IRESBetageo)2Pgr> PMID:11085878
- Xpot (exportin, tRNA (nuclear export receptor for tRNAs)): Xpot<tm3b(EUCOMM)Hmgu>/Xpot<tm3b(EUCOMM)Hmgu>; Xpot<tm3b(EUCOMM)Hmgu>/Xpot<+>
- Abca1 (ATP-binding cassette, sub-family A member 1): Abca1<tm1b(EUCOMM)Hmgu>/Abca1<+>; Abca1<tm1b(EUCOMM)Hmgu>/Abca1<tm1b(EUCOMM)Hmgu>
- Npas3 (neuronal PAS domain protein 3): Npas3<tm1b(KOMP)Wtsi>/Npas3<+>; Npas3<tm1b(KOMP)Wtsi>/Npas3<tm1b(KOMP)Wtsi>
- Gramd1b (GRAM domain containing 1B): Gramd1b<em1(IMPC)J>/Gramd1b<em1(IMPC)J>
- Klf7 (Kruppel-like transcription factor 7 (ubiquitous)): Klf7<tm1Rmz>/Klf7<tm1Rmz> PMID:15964824
- Rnf38 (ring finger protein 38): Rnf38<tm1b(KOMP)Wtsi>/Rnf38<+>; Rnf38<tm1b(KOMP)Wtsi>/Rnf38<tm1b(KOMP)Wtsi>
- Orai1 (ORAI calcium release-activated calcium modulator 1): Orai1<tm1b(EUCOMM)Hmgu>/Orai1<+>; Orai1<tm1b(EUCOMM)Hmgu>/Orai1<tm1b(EUCOMM)Hmgu>
- Nrg1 (neuregulin 1): Nrg1<tm1Lwr>/Nrg1<tm1Lwr> PMID:10707974
- Psen1 (presenilin 1): Psen1<tm1.1(KOMP)Vlcg>/Psen1<tm1.1(KOMP)Vlcg>
- Fmc1 (formation of mitochondrial complex V assembly factor 1): Fmc1<tm1b(EUCOMM)Wtsi>/Fmc1<+>; Fmc1<tm1b(EUCOMM)Wtsi>/Fmc1<tm1b(EUCOMM)Wtsi>
- Sox10 (SRY (sex determining region Y)-box 10): Sox10<tm1Weg>/Sox10<tm1Weg> PMID:11156606
- Tmem132a (transmembrane protein 132A): Tmem132a<tm1b(KOMP)Wtsi>/Tmem132a<+>; Tmem132a<tm1b(KOMP)Wtsi>/Tmem132a<tm1b(KOMP)Wtsi>
- Ublcp1 (ubiquitin-like domain containing CTD phosphatase 1): Ublcp1<tm1b(KOMP)Wtsi>/Ublcp1<tm1b(KOMP)Wtsi>; Ublcp1<tm1b(KOMP)Wtsi>/Ublcp1<+>
- Gena214: Gena214/Gena214<+>
- Zfp148 (zinc finger protein 148): Zfp148<tm1b(EUCOMM)Hmgu>/Zfp148<+>; Zfp148<tm1b(EUCOMM)Hmgu>/Zfp148<tm1b(EUCOMM)Hmgu>
- Tmem132e (transmembrane protein 132E): Tmem132e<em1(IMPC)Kmpc>/Tmem132e<+>; Tmem132e<em1(IMPC)Kmpc>/Tmem132e<em1(IMPC)Kmpc>
- Smdt1 (single-pass membrane protein with aspartate rich tail 1): Smdt1<tm1b(EUCOMM)Wtsi>/Smdt1<+>
- Ccnt2 (cyclin T2): Ccnt2<tm1b(EUCOMM)Wtsi>/Ccnt2<tm1b(EUCOMM)Wtsi>; Ccnt2<tm1b(EUCOMM)Wtsi>/Ccnt2<+>
- Bicdl1 (BICD family like cargo adaptor 1): Bicdl1<tm2b(EUCOMM)Wtsi>/Bicdl1<tm2b(EUCOMM)Wtsi>; Bicdl1<tm2b(EUCOMM)Wtsi>/Bicdl1<+>
- Cdk5 (cyclin dependent kinase 5): Cdk5<tm1Kul>/Cdk5<tm1Kul> PMID:8855328
- Slc17a7 (solute carrier family 17 (sodium-dependent inorganic phosphate cotransporter), member 7): Slc17a7<tm1Bros>/Slc17a7<tm1Bros> PMID:15103023
- Kif1a (kinesin family member 1A): Kif1a<tm1Noh>/Kif1a<tm1Noh> PMID:9548721
- Vps37d (vacuolar protein sorting 37D): Vps37d<tm2b(EUCOMM)Wtsi>/Vps37d<+>; Vps37d<tm2b(EUCOMM)Wtsi>/Vps37d<tm2b(EUCOMM)Wtsi>
- Tfeb (transcription factor EB): Tfeb<tm1b(EUCOMM)Wtsi>/Tfeb<+>
- Kif5a (kinesin family member 5A): Kif5a<tm1b(EUCOMM)Wtsi>/Kif5a<tm1b(EUCOMM)Wtsi>
- Gyg1 (glycogenin 1): Gyg1<tm1b(KOMP)Wtsi>/Gyg1<+>; Gyg1<tm1b(KOMP)Wtsi>/Gyg1<tm1b(KOMP)Wtsi>
- Slc7a7 (solute carrier family 7 (cationic amino acid transporter, y+ system), member 7): Slc7a7<Gt(OST41878)Lex>/Slc7a7<Gt(OST41878)Lex> PMID:17376816
- Trib1 (tribbles pseudokinase 1): Trib1<tm1b(KOMP)Wtsi>/Trib1<tm1b(KOMP)Wtsi>; Trib1<tm1b(KOMP)Wtsi>/Trib1<+>
- Stmn2 (stathmin-like 2): Stmn2<em1(IMPC)Kmpc>/Stmn2<+>; Stmn2<em1(IMPC)Kmpc>/Stmn2<em1(IMPC)Kmpc>
- Arhgap33 (Rho GTPase activating protein 33): Arhgap33<tm1b(KOMP)Wtsi>/Arhgap33<+>; Arhgap33<tm1b(KOMP)Wtsi>/Arhgap33<tm1b(KOMP)Wtsi>
- Fmnl3 (formin-like 3): Fmnl3<tm1b(KOMP)Wtsi>/Fmnl3<+>; Fmnl3<tm1b(KOMP)Wtsi>/Fmnl3<tm1b(KOMP)Wtsi>
- Dst (dystonin): Dst<tm1b(EUCOMM)Wtsi>/Dst<tm1b(EUCOMM)Wtsi>; Dst<tm1b(EUCOMM)Wtsi>/Dst<+>
- Hmga1 (high mobility group AT-hook 1): Hmga1<tm2b(EUCOMM)Hmgu>/Hmga1<tm2b(EUCOMM)Hmgu>; Hmga1<tm2b(EUCOMM)Hmgu>/Hmga1<+>
- Exoc6 (exocyst complex component 6): Exoc6<tm1b(EUCOMM)Wtsi>/Exoc6<+>; Exoc6<tm1b(EUCOMM)Wtsi>/Exoc6<tm1b(EUCOMM)Wtsi>
- Atp1a2 (ATPase, Na+/K+ transporting, alpha 2 polypeptide): Atp1a2<tm2Kwk>/Atp1a2<tm2Kwk> PMID:15564586
